# General transcription by RNA polymerase I

Organism: Mus musculus
Source: PANTHER Pathway, Enrichment Map gene sets
Note: members projected from human orthologs

Genes (15):
Cavin1, Polr1b, Polr1d, Polr2k, Psmc3ip, Rrn3, Taf1a, Taf1b, Taf1c, Taf8, Tbp, Tbpl1, Tbpl2, Ttf1, Ubtf

Identifier: P00022
